Organism: Mus musculus
Source: miEAA, GO Annotations indirect mature

microRNAs (77):
- mmu-miR-380-5p
- mmu-miR-343
- mmu-miR-709
- mmu-miR-497a-5p
- mmu-miR-181a-5p
- mmu-miR-362-5p
- mmu-miR-322-5p
- mmu-miR-204-5p
- mmu-miR-466k
- mmu-miR-212-3p
- mmu-miR-150-5p
- mmu-miR-17-5p
- mmu-miR-1931
- mmu-miR-24-3p
- mmu-miR-1903
- mmu-miR-693-5p
- mmu-miR-1928
- mmu-miR-503-5p
- mmu-miR-1298-5p
- mmu-miR-15a-5p
- mmu-miR-3066-5p
- mmu-miR-15b-5p
- mmu-miR-466i-5p
- mmu-miR-199a-5p
- mmu-miR-29b-1-5p
- mmu-miR-224-5p
- mmu-miR-7a-5p
- mmu-miR-16-5p
- mmu-miR-466l-5p
- mmu-miR-1906
- mmu-miR-466d-5p
- mmu-miR-182-5p
- mmu-miR-3085-3p
- mmu-miR-1897-5p
- mmu-miR-7b-5p
- mmu-miR-3064-3p
- mmu-miR-692
- mmu-miR-149-5p
- mmu-miR-124-3p
- mmu-miR-3473c
- mmu-miR-340-5p
- mmu-miR-297a-5p
- mmu-miR-301b-3p
- mmu-miR-211-5p
- mmu-miR-19b-3p
- mmu-miR-883b-3p
- mmu-miR-3065-5p
- mmu-miR-883a-3p
- mmu-miR-129-5p
- mmu-miR-214-3p
- mmu-miR-221-3p
- mmu-miR-31-5p
- mmu-miR-342-5p
- mmu-miR-203-3p
- mmu-miR-132-3p
- mmu-miR-425-5p
- mmu-miR-509-5p
- mmu-miR-880-3p
- mmu-miR-742-3p
- mmu-miR-199a-3p
- mmu-let-7b-5p
- mmu-miR-5124a
- mmu-miR-1907
- mmu-miR-34b-5p
- mmu-miR-760-5p
- mmu-miR-546
- mmu-miR-222-3p
- mmu-miR-9-5p
- mmu-miR-3064-5p
- mmu-miR-155-5p
- mmu-miR-136-5p
- mmu-miR-125b-2-3p
- mmu-miR-101a-3p
- mmu-miR-541-5p
- mmu-miR-684
- mmu-miR-195a-5p
- mmu-miR-376c-3p

microRNA set: phosphatidylinositol-3,4,5-trisphosphate binding (GO:0005547)
